# 3-methylglutaconic aciduria type 1

Organism: Homo sapiens
Source: GenCC gene-disease validity submissions

Genes (1):
- AUH (AU RNA binding methylglutaconyl-CoA hydratase): definitive (autosomal recessive, ClinGen) PMID:12434311 PMID:12655555; strong (autosomal recessive, Labcorp Genetics (formerly Invitae)) PMID:250950 PMID:12655555; supportive (autosomal recessive, Orphanet) PMID:12434311 PMID:12655555; definitive (autosomal recessive, G2P) PMID:6181239 PMID:10070612; 1 more

Identifier: MONDO:0009610
